Gene set: PMC8767007-Table 1.XLSX-UP CVD-GSE42955
Species: Homo sapiens
Database: Enrichr library Rummagene signatures
Study: PMC8767007, GSE42955
Set type: gene sets mined from supplementary tables of open-access papers
Resource: https://rummagene.com/

Labelled up (111):
ANGPTL1 ANGPTL4 ANXA3 AOC3 AP3M2 BMAL1 BTNL9 C1QTNF9 C1QTNF9B CHORDC1 CHST9 CKS2 CNTNAP3 CNTNAP3B CNTNAP3C COL1A1 COL3A1 COQ5 COX7B CPT1A CREB5 CYP2J2 DDX3Y DPT DYNLL1
EGLN3 EIF1AX EIF1AY EMC2 ENAM F5 FABP5 FABP5P3 FHL5 FRZB FSTL3 GABPB2 GPAM GPCPD1 GPR22 H4C1 H4C11 H4C12 H4C13 H4C14 H4C15 H4C16 H4C2 H4C3 H4C4
H4C5 H4C6 H4C8 H4C9 HMGB2 HSPH1 KCNAB1 KDM5D LMO3 LOXL2 LUM MAPT MEOX2 MLYCD MMP16 MT1X MT2A MYO15B NALF2 NPPB ODC1 OGN OR51E1 PDK4 PDLIM3
PLIN4 PPID PREX2 PSD3 PTN RASSF4 RGCC RGS4 RNF125 RPS4X RSRP1 SCN2B SFRP4 SLC25A20 SLC38A3 SLX4IP SMOC2 SPON1 ST8SIA6 STAT4 TCIM THBS4 THY1 TIMP4 TMEM71
TNFRSF12A TNNT1 TNNT3 TP53INP2 TSPAN7 TXNIP USP9Y UTY XIRP1 XPO1 ZBTB16
